ORNIPRESSIN
Homo sapiens, Probes & Drugs

Targets (4):
- AVPR1A (arginine vasopressin receptor 1A): cellular pActivity 9.16
- AVPR1B (arginine vasopressin receptor 1B): cellular pActivity 8.12
- AVPR2 (arginine vasopressin receptor 2): cellular pActivity 9.35
- OXTR (oxytocin receptor): cellular pActivity 7.15
